Organism: Mus musculus
Source: miEAA, GO Annotations indirect mature

microRNAs (12):
- mmu-miR-15a-5p
- mmu-miR-199a-3p
- mmu-miR-181d-5p
- mmu-miR-199b-3p
- mmu-miR-466f-3p
- mmu-miR-17-5p
- mmu-miR-181b-5p
- mmu-miR-181a-5p
- mmu-miR-758-3p
- mmu-miR-1958
- mmu-miR-181c-5p
- mmu-miR-223-3p

microRNA set: Golgi to vacuole transport (GO:0006896)
